Organism: Homo sapiens
Source: Harmonizome dataset HMDB Metabolites of Enzymes
Set type: metabolite
Association: protein-metabolite associations by manual literature curation
Measurement: association by literature curation

Genes (34):
- CPT1B (carnitine palmitoyltransferase 1B)
- PLB1 (phospholipase B1)
- CES1 (carboxylesterase 1)
- MTTP (microsomal triglyceride transfer protein)
- CD36 (CD36 molecule (CD36 blood group))
- MOGAT3 (monoacylglycerol O-acyltransferase 3)
- MOGAT1 (monoacylglycerol O-acyltransferase 1)
- P4HB (prolyl 4-hydroxylase subunit beta)
- MOGAT2 (monoacylglycerol O-acyltransferase 2)
- APOB (apolipoprotein B)
- LPL (lipoprotein lipase)
- PNLIP (pancreatic lipase)
- PNLIPRP2 (pancreatic lipase related protein 2 (gene/pseudogene))
- APOA4 (apolipoprotein A4)
- APOE (apolipoprotein E)
- LIPE (lipase E, hormone sensitive type)
- DGAT1 (diacylglycerol O-acyltransferase 1)
- PNPLA3 (patatin like domain 3, 1-acylglycerol-3-phosphate O-acyltransferase)
- LIPG (lipase G, endothelial type)
- DGAT2 (diacylglycerol O-acyltransferase 2)
- MGLL (monoglyceride lipase)
- CEL (carboxyl ester lipase)
- APOA1 (apolipoprotein A1)
- LIPF (lipase F, gastric type)
- PNLIPRP1 (pancreatic lipase related protein 1)
- CPT1A (carnitine palmitoyltransferase 1A)
- SLC27A1 (solute carrier family 27 member 1)
- LIPA (lipase A, lysosomal acid type)
- PNPLA4 (patatin like domain 4, phospholipase and triacylglycerol lipase)
- CETP (cholesteryl ester transfer protein)
- APOA5 (apolipoprotein A5)
- APOC3 (apolipoprotein C3)
- CPT2 (carnitine palmitoyltransferase 2)
- LIPC (lipase C, hepatic type)

Gene set: TG(18:2(9Z,12Z)/15:0/20:4(8Z,11Z,14Z,17Z))
Link: http://www.hmdb.ca/metabolites/HMDB52421
